Curated gene-disease associations, DisGeNET
Organism: Homo sapiens

Juvenile nephropathic cystinosis (disorder): CTNS
Juvenile-onset dystonia: ACTB
KABUKI SYNDROME 2: KDM6A
KBG syndrome: ANKRD11
KENNY-CAFFEY SYNDROME, TYPE 1: TBCE
KEPPEN-LUBINSKY SYNDROME: KCNJ6
KERATOSIS PALMOPLANTARIS STRIATA II: DSP
KLEEFSTRA SYNDROME 1: EHMT1
KLEEFSTRA SYNDROME 2: KMT2C
KLHL9-related early-onset distal myopathy: KLHL9
KLIPPEL-FEIL SYNDROME 3, AUTOSOMAL DOMINANT: GDF3
KLIPPEL-FEIL SYNDROME 4, AUTOSOMAL RECESSIVE, WITH NEMALINE MYOPATHY AND FACIAL DYSMORPHISM: MYO18B
KLIPPEL-FEIL SYNDROME, AUTOSOMAL DOMINANT: GDF6, MEOX1
KRABBE DISEASE, ATYPICAL, DUE TO SAPOSIN A DEFICIENCY: PSAP
KUFOR-RAKEB SYNDROME: ATP13A2
Kahrizi Syndrome: SRD5A3
Kallikrein, Decreased Urinary Activity of: KLK1
Kandinsky Syndrome: INS
Kaposi Sarcoma: IL6
Kaposiform Hemangioendothelioma: GNA14
Kappa-Chain Deficiency: IGKC, IGHG2
Kaufman oculocerebrofacial syndrome: UBE3B
Kaufman-McKusick syndrome: MKKS
Kenny-Caffey syndrome: FAM111A, TBCE
Kenny-Caffey syndrome, type 2: FAM111A, TBCE
Keratitis: TLR2, GJB2, CXCL8
Keratitis Fugax Hereditaria: NLRP3
Keratitis, hereditary: PAX6
Keratitis-Ichthyosis-Deafness Syndrome: GJB2, GJB6
Keratoconus 1: VSX1
Keratoderma palmoplantar spastic paralysis: KRT1, MPZ
Keratoderma with deafness: GJB2
Keratoderma with scleroatrophy of the extremities: SMARCAD1
Keratoderma, Palmoplantar, Diffuse: KRT1, SLURP1
Keratoderma, Palmoplantar, Epidermolytic: KRT9, KRT1, KRT16
Keratoderma, Palmoplantar, Norrbotten Recessive Type: SLURP1
Keratolytic winter erythema: CTSB
Keratomalacia: RBP4
Keratosis Follicularis: ATP2A2
Keratosis Follicularis Spinulosa Decalvans, X-Linked: MBTPS2
